# Cul7-RING ubiquitin ligase complex

Organism: Homo sapiens
Source: Gene Ontology annotations
Aspect: cellular component
Evidence codes: IBA biological aspect of ancestor; IDA direct assay; IEA electronic annotation

A ubiquitin ligase complex in which a cullin from the Cul7 subfamily and a RING domain protein form the catalytic core; substrate specificity is conferred by a Skp1 linker and an F-box protein.

Genes annotated directly (5):
- CUL9 (cullin 9): part of, IBA
- CUL7 (cullin 7): part of, IDA PMID:18498745; IDA PMID:21572988; IDA PMID:24362026; IBA; 1 more
- FBXW8 (F-box and WD repeat domain containing 8): part of, IDA PMID:17205132; IDA PMID:18498745; IDA PMID:21572988; IDA PMID:24362026; 2 more
- RBX1 (ring-box 1): part of, IDA PMID:18498745
- SKP1 (S-phase kinase associated protein 1): part of, IDA PMID:18498745; IDA PMID:21572988; IEA

Identifier: GO:0031467
Synonyms: CDL7 complex; CRL7 complex; cullin-RING ligase 7; SCF7 complex
Parent terms: is a cullin-RING ubiquitin ligase complex
